Gene set: alditol:NADP+ 1-oxidoreductase activity (GO:0004032)
Species: Caenorhabditis elegans
Database: WormEnrichr library Coexpression Predicted GO Molecular Function 2018
Set type: genes predicted for the term from their co-expression with genes already linked to it

Genes (161):
abhd-3.2, AC3.5, acaa-2, acox-1.4, afmd-2, alh-9, amt-4, anmt-2, aprt-1, apy-1, aqp-8, aqp-9, argn-1, asg-2, atp-5, B0250.5, bca-1, bca-2, best-14, C14B9.10, C26B9.5, C34C12.8, C45E5.1, cbs-1, cdd-2,
ceeh-1, ceeh-2, cpr-5, cpr-8, cri-2, cri-3, ctsa-1.1, ctsa-2, ctsa-4.1, cyn-1, cyp-33C9, daf-22, dhcr-24, dhod-1, dhs-3, dnpp-1, dpm-1, ech-5, ech-7, eif-6, elo-2, elo-5, elo-6, eppl-1, etfa-1,
F09E5.3, F26H9.5, F32H5.1, F35C8.5, F35F10.1, F42H10.6, F53F1.3, F56F10.1, fat-6, fkb-8, gba-1, gcp-2.1, gcst-1, ges-1, glt-1, gly-8, got-1.2, got-2.2, gst-1, gst-10, gst-36, gst-42, gstk-1, gsto-1, gta-1,
haao-1, haf-4, hpd-1, hpo-8, hprt-1, hrg-4, hrg-7, hsd-3, iscu-1, K12H4.7, kat-1, kin-15, klo-1, kmo-1, lcmt-1, lgc-32, mai-2, mct-3, mev-1, misc-1, mpc-1, mpc-2, mppa-1, mrpl-11, mrpl-13,
mrpl-39, mtss-1, natb-1, nduf-9, ndus-8, nmrk-1, nstp-2, nstp-4, oatr-1, pas-2, pas-5, pbs-4, pbs-5, pcp-2, pfn-2, pgk-1, pgp-3, psme-3, qdpr-1, R07E3.4, R07E4.3, R09F10.1, ran-4, rhi-1, rhr-1,
rhr-2, sdhd-1, slc-36.2, slc-9B.2, sod-1, sod-2, spl-1, sucl-2, suox-1, swt-7, T02G5.7, T02H6.11, T10F2.2, T27E9.2, tba-4, tin-13, tomm-20, ttx-7, txt-11, ugt-12, ugt-16, ugt-17, ugt-21, ugt-25, ugt-42,
ugt-48, ugt-58, ugt-66, ugt-7, vem-1, vha-4, vha-9, W02B12.1, Y62E10A.13, Y7A5A.1, zmp-3
